# allantoin metabolic process (GO:0000255)

Organism: Mus musculus
Source: miEAA, GO Annotations indirect mature

microRNAs (9):
mmu-miR-1894-5p mmu-miR-712-5p mmu-miR-188-3p mmu-miR-292a-5p mmu-miR-3057-3p mmu-miR-692 mmu-miR-290a-5p mmu-miR-207 mmu-miR-324-3p
